microRNA set: ZNF649
Species: Homo sapiens
Database: miEAA, miRTarBase mature

microRNAs (6):
hsa-miR-1913, hsa-miR-2355-5p, hsa-miR-324-3p, hsa-miR-4313, hsa-miR-618, hsa-miR-6887-3p
